Organism: Canis lupus familiaris
Source: Gene Ontology annotations
Aspect: biological process
Evidence codes: IEA electronic annotation

Genes annotated directly (2):
- NANS (N-acetylneuraminate synthase): involved in, IEA
- CMAS (cytidine monophosphate N-acetylneuraminic acid synthetase): involved in, IEA

GO term: CMP-N-acetylneuraminate biosynthetic process
The chemical reactions and pathways resulting in the formation of CMP-N-acetylneuraminate, a substance composed of 5-(acetylamino)-3,5-dideoxy-D-glycero-D-galacto-non-3-ulosonic acid in glycosidic linkage with cytidine monophosphate.
Identifier: GO:0006055
Synonyms: CMP-N-acetylneuraminate anabolism; CMP-N-acetylneuraminate biosynthesis; CMP-N-acetylneuraminate formation; CMP-N-acetylneuraminate synthesis
Parent terms: is a nucleotide-sugar biosynthetic process; is a CMP-N-acetylneuraminate metabolic process
